Organism: Gallus gallus
Source: Gene Ontology annotations
Aspect: biological process
Evidence codes: IEA electronic annotation

Genes annotated directly (3):
- ERN1 (endoplasmic reticulum to nucleus signaling 1): involved in, IEA
- ZBTB8OS (zinc finger and BTB domain containing 8 opposite strand): involved in, IEA
- RTCB (RNA 2',3'-cyclic phosphate and 5'-OH ligase): involved in, IEA

GO term: mRNA splicing, via endonucleolytic cleavage and ligation
Splicing of mRNA substrates via recognition of the folded RNA structure that brings the 5' and 3' splice sites into proximity and cleavage of the RNA at both the 3' and 5' splice sites by an endonucleolytic mechanism, followed by ligation of the exons.
Identifier: GO:0070054
Parent terms: is a RNA splicing, via endonucleolytic cleavage and ligation; is a mRNA processing
